Gene list: H3K4me3_fibroblast of lung_hg19_4
Species: Homo sapiens
Database: Harmonizome dataset ENCODE Histone Modification Site Profiles
Set type: histone modification site profile
Association: gene-histone modification site profile associations by modification of histone near gene in cell line
Measurement: histone DNA-binding by ChIP-seq

Genes (2163):
A2M A4GALT AAAS AACS AADAT AAGAB AAK1 AAMDC AAMP AANAT AAR2 AARD AARS1 AARS2 AARSD1 AASDH AASDHPPT AASS AATF ABAT ABCA1 ABCA11P ABCA17P ABCA2 ABCA3
ABCA5 ABCA6 ABCA7 ABCA8 ABCB10 ABCB4 ABCB6 ABCB7 ABCB8 ABCB9 ABCC1 ABCC10 ABCC3 ABCC4 ABCC5 ABCC6 ABCC6P1 ABCC6P2 ABCD1 ABCD2 ABCD3 ABCD4 ABCE1 ABCF2 ABCF3
ABCG2 ABCG4 ABHD1 ABHD10 ABHD11 ABHD12 ABHD13 ABHD14A ABHD14A-ACY1 ABHD14B ABHD15 ABHD17A ABHD17B ABHD17C ABHD18 ABHD2 ABHD3 ABHD4 ABHD5 ABHD6 ABHD8 ABI1 ABI2 ABI3 ABI3BP
ABL1 ABL2 ABLIM1 ABLIM2 ABLIM3 ABR ABRACL ABT1 ABTB1 ABTB2 ABTB3 ACAA1 ACAA2 ACACA ACAD10 ACAD11 ACAD8 ACAD9 ACADL ACADM ACADS ACADSB ACADVL ACAP2 ACAP3
ACAT1 ACAT2 ACBD3 ACBD4 ACBD5 ACBD6 ACBD7 ACCS ACD ACE ACER2 ACER3 ACHE ACIN1 ACKR3 ACLY ACO1 ACO2 ACOT1 ACOT12 ACOT13 ACOT2 ACOT4 ACOT7 ACOT8
ACOT9 ACOX1 ACOX2 ACOX3 ACP1 ACP2 ACP3 ACP6 ACRBP ACSF2 ACSF3 ACSL1 ACSL3 ACSL4 ACSL6 ACSM3 ACSS1 ACSS2 ACSS3 ACTA2 ACTB ACTG1 ACTG2 ACTL10 ACTL6A
ACTMAP ACTN1 ACTN2 ACTN3 ACTN4 ACTR10 ACTR1A ACTR1B ACTR2 ACTR3 ACTR3B ACTR3C ACTR5 ACTR6 ACTR8 ACTRT3 ACVR1 ACVR1B ACVR1C ACVR2A ACVR2B ACVRL1 ACY1 ACYP1 ACYP2
ADA ADAM10 ADAM11 ADAM12 ADAM15 ADAM17 ADAM19 ADAM22 ADAM23 ADAM32 ADAM33 ADAM5 ADAM9 ADAMTS1 ADAMTS10 ADAMTS12 ADAMTS14 ADAMTS15 ADAMTS16 ADAMTS19 ADAMTS2 ADAMTS20 ADAMTS3 ADAMTS4 ADAMTS5
ADAMTS6 ADAMTS7 ADAMTS8 ADAMTS9 ADAMTS9-AS2 ADAMTSL1 ADAMTSL3 ADAMTSL4 ADAMTSL5 ADAP2 ADAR ADARB1 ADAT1 ADAT2 ADAT3 ADCK1 ADCK2 ADCK5 ADCY1 ADCY3 ADCY4 ADCY5 ADCY6 ADCY8 ADCY9
ADD1 ADD2 ADD3 ADGB ADGRA2 ADGRA3 ADGRB2 ADGRB3 ADGRD1 ADGRD2 ADGRE2 ADGRE5 ADGRF3 ADGRG2 ADGRG6 ADGRL1 ADGRL2 ADGRL4 ADGRV1 ADH1B ADH1C ADH5 ADHFE1 ADI1 ADIPOR1
ADIPOR2 ADIRF ADISSP ADK ADM ADM2 ADM5 ADNP ADNP2 ADO ADORA1 ADORA2B ADPGK ADPRH ADPRM ADPRS ADRA1A ADRA1B ADRA1D ADRA2A ADRA2B ADRB1 ADRB2 ADRM1 ADSL
ADSS1 ADSS2 AEBP1 AEBP2 AEN AFAP1 AFAP1L1 AFAP1L2 AFF1 AFF2 AFF4 AFG3L1P AFG3L2 AFMID AFTPH AGA AGAP1 AGAP11 AGAP3 AGBL2 AGBL3 AGBL4 AGBL5 AGFG1 AGFG2
AGGF1 AGK AGL AGMAT AGO1 AGO2 AGO3 AGO4 AGPAT1 AGPAT2 AGPAT3 AGPAT4 AGPAT5 AGPS AGRN AGRP AGT AGTPBP1 AGTR1 AGTRAP AHCTF1 AHCY AHCYL1 AHCYL2 AHDC1
AHI1 AHNAK AHNAK2 AHR AHSA1 AHSA2P AIDA AIF1L AIFM1 AIFM2 AIFM3 AIG1 AIMP1 AIMP2 AIP AIRIM AJM1 AJUBA AK1 AK2 AK3 AK4 AK5 AK7 AK8
AK9 AKAP1 AKAP10 AKAP11 AKAP12 AKAP13 AKAP5 AKAP7 AKAP8 AKAP8L AKAP9 AKIP1 AKIRIN1 AKIRIN2 AKNA AKR1A1 AKR1B1 AKR1B15 AKR1C1 AKR1E2 AKR7A2 AKR7A3 AKT1 AKT1S1 AKT2
AKT3 AKTIP ALAD ALAS1 ALCAM ALDH16A1 ALDH18A1 ALDH1A1 ALDH1A2 ALDH1A3 ALDH1B1 ALDH1L1 ALDH1L2 ALDH2 ALDH3A2 ALDH3B1 ALDH4A1 ALDH5A1 ALDH6A1 ALDH7A1 ALDH9A1 ALDOA ALDOC ALG1 ALG10
ALG10B ALG11 ALG12 ALG13 ALG14 ALG2 ALG3 ALG5 ALG6 ALG8 ALG9 ALKBH1 ALKBH2 ALKBH3 ALKBH4 ALKBH5 ALKBH6 ALKBH7 ALKBH8 ALMS1 ALOX12 ALOXE3 ALPK1 ALPL ALS2
ALS2CL ALX1 ALYREF AMACR AMD1 AMDHD1 AMDHD2 AMER1 AMER2 AMFR AMIGO1 AMIGO2 AMIGO3 AMMECR1L AMN1 AMOT AMOTL1 AMOTL2 AMPD2 AMPD3 AMPH AMZ2 AMZ2P1 ANAPC1 ANAPC10
ANAPC11 ANAPC13 ANAPC15 ANAPC16 ANAPC2 ANAPC4 ANAPC5 ANAPC7 ANG ANGEL1 ANGEL2 ANGPT1 ANGPTL1 ANGPTL2 ANGPTL4 ANGPTL5 ANK2 ANK3 ANKAR ANKDD1A ANKEF1 ANKFY1 ANKH ANKHD1 ANKHD1-EIF4EBP3
ANKIB1 ANKLE1 ANKLE2 ANKMY1 ANKMY2 ANKRA2 ANKRD10 ANKRD11 ANKRD12 ANKRD13A ANKRD13B ANKRD13C ANKRD13D ANKRD16 ANKRD17 ANKRD18A ANKRD18B ANKRD18DP ANKRD19P ANKRD20A11P ANKRD20A2P ANKRD20A3P ANKRD20A5P ANKRD24 ANKRD26
ANKRD27 ANKRD28 ANKRD29 ANKRD30B ANKRD30BL ANKRD31 ANKRD33 ANKRD33B ANKRD34A ANKRD34B ANKRD35 ANKRD36 ANKRD36B ANKRD37 ANKRD39 ANKRD40 ANKRD42 ANKRD44 ANKRD45 ANKRD46 ANKRD49 ANKRD50 ANKRD52 ANKRD53 ANKRD54
ANKRD6 ANKRD9 ANKS1A ANKS1B ANKS3 ANKS6 ANKZF1 ANLN ANO10 ANO2 ANO3 ANO4 ANO5 ANO6 ANO8 ANOS1 ANP32A ANP32B ANP32E ANPEP ANTXR1 ANTXR2 ANTXRL ANXA1 ANXA11
ANXA2 ANXA2R ANXA3 ANXA4 ANXA5 ANXA6 ANXA7 AOPEP AOX1 AP1AR AP1B1 AP1G1 AP1G2 AP1M1 AP1S1 AP1S2 AP1S3 AP2A1 AP2A2 AP2B1 AP2M1 AP2S1 AP3B1 AP3B2 AP3D1
AP3M1 AP3M2 AP3S1 AP3S2 AP4B1 AP4E1 AP4M1 AP4S1 AP5M1 AP5S1 AP5Z1 APAF1 APBA1 APBA3 APBB1 APBB2 APBB3 APC APC2 APCDD1 APCDD1L APEH APEX1 APEX2 APH1A
APH1B API5 APIP APLF APLN APLP1 APLP2 APMAP APOBEC3B APOBEC3C APOBEC3D APOBEC3F APOBEC3G APOC1 APOE APOL1 APOL2 APOL6 APOLD1 APOM APOO APOOL APP APPBP2 APPL1
APPL2 APRT APTX AQP11 AQP3 AQR AR ARAF ARAP1 ARAP2 ARAP3 ARCN1 AREG AREL1 ARF1 ARF3 ARF4 ARF5 ARF6 ARFGAP1 ARFGAP2 ARFGAP3 ARFGEF1 ARFGEF2 ARFGEF3
ARFIP1 ARFIP2 ARFRP1 ARG2 ARGLU1 ARHGAP1 ARHGAP10 ARHGAP11A ARHGAP11B ARHGAP12 ARHGAP17 ARHGAP18 ARHGAP19 ARHGAP19-SLIT1 ARHGAP20 ARHGAP21 ARHGAP22 ARHGAP23 ARHGAP24 ARHGAP26 ARHGAP29 ARHGAP31 ARHGAP33 ARHGAP4 ARHGAP42
ARHGAP44 ARHGAP5 ARHGAP5-AS1 ARHGAP6 ARHGDIA ARHGEF1 ARHGEF10 ARHGEF10L ARHGEF11 ARHGEF12 ARHGEF17 ARHGEF18 ARHGEF2 ARHGEF25 ARHGEF26 ARHGEF26-AS1 ARHGEF28 ARHGEF3 ARHGEF37 ARHGEF39 ARHGEF40 ARHGEF6 ARHGEF7 ARHGEF9 ARID1A
ARID1B ARID2 ARID3A ARID3B ARID3C ARID4A ARID4B ARID5A ARID5B ARIH1 ARIH2 ARIH2OS ARK2N ARL1 ARL10 ARL13B ARL14EP ARL15 ARL16 ARL2 ARL2-SNX15 ARL2BP ARL3 ARL4A ARL4C
ARL4D ARL5A ARL5B ARL5C ARL6 ARL6IP1 ARL6IP4 ARL6IP5 ARL6IP6 ARL8A ARL8B ARL9 ARMC1 ARMC10 ARMC2 ARMC3 ARMC5 ARMC6 ARMC7 ARMC8 ARMC9 ARMCX1 ARMCX2 ARMCX3 ARMCX4
ARMCX5 ARMCX5-GPRASP2 ARMCX6 ARMH1 ARMH3 ARMH4 ARNT ARNT2 ARPC1A ARPC1B ARPC2 ARPC3 ARPC4 ARPC4-TTLL3 ARPC5 ARPC5L ARPIN ARPIN-AP3S2 ARPP19 ARRB1 ARRB2 ARRDC1 ARRDC1-AS1 ARRDC2 ARRDC3
ARRDC4 ARSA ARSB ARSD ARSG ARSI ARSJ ARSK ART3 ART5 ARTN ARV1 ARVCF AS3MT ASAH1 ASAH2B ASAP1 ASAP2 ASAP3 ASB1 ASB13 ASB16-AS1 ASB3 ASB5 ASB6
ASB7 ASB8 ASCC1 ASCC2 ASCC3 ASCL1 ASF1A ASF1B ASGR1 ASH1L ASH2L ASIC1 ASL ASNS ASNSD1 ASPH ASPHD1 ASPHD2 ASPM ASPSCR1 ASRGL1 ASS1 ASTE1 ASTN1 ASXL1
ASXL2 ASXL3 ATAD1 ATAD2 ATAD2B ATAD3A ATAD3B ATAD5 ATE1 ATF1 ATF2 ATF3 ATF4 ATF5 ATF6 ATF6B ATF7 ATF7IP ATF7IP2 ATG10 ATG101 ATG12 ATG13 ATG14 ATG16L1
ATG16L2 ATG2A ATG2B ATG3 ATG4A ATG4B ATG4C ATG4D ATG5 ATG7 ATG9A ATIC ATL1 ATL2 ATL3 ATM ATMIN ATN1 ATOH1 ATOH7 ATOH8 ATOX1 ATP10A ATP10D ATP11A
ATP11B ATP13A1 ATP13A2 ATP1A1 ATP1A1-AS1 ATP1A2 ATP1B1 ATP1B2 ATP1B3 ATP2A1 ATP2A2 ATP2A3 ATP2B4 ATP5F1A ATP5F1B ATP5F1C ATP5F1D ATP5F1E ATP5IF1 ATP5MC1 ATP5MC2 ATP5MC3 ATP5ME ATP5MF ATP5MF-PTCD1
ATP5MG ATP5MJ ATP5PB ATP5PD ATP5PF ATP5PO ATP6AP1 ATP6AP2 ATP6V0A1 ATP6V0A2 ATP6V0B ATP6V0C ATP6V0CP3 ATP6V0D1 ATP6V0E1 ATP6V0E2 ATP6V1A ATP6V1B2 ATP6V1C1 ATP6V1C2 ATP6V1D ATP6V1E1 ATP6V1F ATP6V1G1 ATP6V1G2
ATP6V1H ATP7A ATP7B ATP8A1 ATP8A2 ATP8B1 ATP8B2 ATP8B3 ATP8B5P ATP9A ATP9B ATPAF1 ATPAF2 ATR ATRAID ATRIP ATRN ATRNL1 ATRX ATXN1 ATXN10 ATXN1L ATXN2 ATXN2L ATXN3
ATXN7 ATXN7L1 ATXN7L2 ATXN7L3 ATXN7L3B AUH AUNIP AUP1 AURKA AURKAIP1 AURKB AURKC AUTS2 AVEN AVL9 AVPI1 AVPR1A AVPR1B AXDND1 AXIN1 AXIN2 AXL AZI2 AZIN1 AZIN2
B2M B3GALNT1 B3GALNT2 B3GALT2 B3GALT4 B3GALT5-AS1 B3GALT6 B3GAT2 B3GAT3 B3GLCT B3GNT1 B3GNT2 B3GNT4 B3GNT5 B3GNT8 B3GNT9 B4GALNT1 B4GALNT2 B4GALNT3 B4GALNT4 B4GALT1 B4GALT2 B4GALT3 B4GALT4 B4GALT5
B4GALT6 B4GALT7 B9D1 B9D2 BAALC BAALC-AS2 BABAM1 BABAM2 BACC1 BACE1 BACE2 BACH2 BAD BAG1 BAG2 BAG3 BAG4 BAG5 BAHCC1 BAHD1 BAIAP2 BAIAP2L1 BAK1 BAMBI BANF1
BANK1 BANP BAP1 BARD1 BARHL1 BARHL2 BARX2 BASP1 BATF2 BATF3 BAX BAZ1A BAZ1B BAZ2A BAZ2B BBC3 BBIP1 BBLN BBOF1 BBS1 BBS10 BBS12 BBS2 BBS4 BBS5
BBS7 BBS9 BBX BCAM BCAN BCAP29 BCAP31 BCAR1 BCAR3 BCAS2 BCAS3 BCAS4 BCAT1 BCAT2 BCCIP BCDIN3D BCHE BCKDHA BCKDHB BCKDK BCL10 BCL11A BCL11B BCL2 BCL2A1
BCL2L1 BCL2L10 BCL2L11 BCL2L12 BCL2L13 BCL2L2 BCL2L2-PABPN1 BCL3 BCL6 BCL6B BCL7A BCL7B BCL7C BCL9 BCL9L BCLAF1 BCO1 BCO2 BCOR BCR BCRP2 BCS1L BDH2 BDKRB1 BDKRB2
BDNF BDNF-AS BDP1 BEAN1 BECN1 BEGAIN BEND3 BEND4 BEND5 BEND6 BEST1 BEST4 BET1 BET1L BEX1 BEX2 BEX4 BFAR BFSP1 BGN BHLHA15 BHLHA9 BHLHE22 BHLHE40 BHLHE41
BHMT BHMT2 BICC1 BICD1 BICD2 BICDL1 BID BIK BIN1 BIN3 BIRC2 BIRC3 BIRC5 BIRC6 BIVM BKGD BLCAP BLM BLMH BLNK BLOC1S1 BLOC1S1-RDH5 BLOC1S2 BLOC1S3 BLOC1S4
BLOC1S5 BLOC1S5-TXNDC5 BLOC1S6 BLVRA BLVRB BLZF1 BMAL1 BMAL2 BMERB1 BMF BMI1 BMP1 BMP2 BMP2K BMP3 BMP4 BMP5 BMP6 BMPER BMPR1A BMPR1B BMPR2 BMS1 BMS1P4 BNC1
BNC2 BNIP1 BNIP2 BNIP3 BNIP3L BOC BOD1 BOD1L1 BOK BOK-AS1 BOLA1 BOLA3 BOLA3-DT BOLL BOP1 BORA BORCS6 BORCS7 BORCS7-ASMT BPGM BPHL BPNT1 BPTF BRAF BRAP
BRAT1 BRCA1 BRCA2 BRCC3 BRD1 BRD3 BRD4 BRD7 BRD8 BRD9 BRF1 BRF2 BRI3 BRI3BP BRINP2 BRINP3 BRIP1 BRIX1 BRK1 BRME1 BRMS1 BRMS1L BROX BRPF1 BRPF3
BRSK1 BRSK2 BRWD1 BRWD1-AS1 BRWD3 BSCL2 BSDC1 BSG BSN BSN-DT BSPRY BST1 BTAF1 BTBD1 BTBD10 BTBD19 BTBD2 BTBD3 BTBD6 BTBD7 BTBD8 BTBD9 BTC BTD BTF3
BTF3L4 BTG1 BTG2 BTG3 BTG4 BTN1A1 BTN2A1 BTN2A2 BTN2A3P BTN3A1 BTN3A2 BTN3A3 BTRC BUB1 BUB1B BUB3 BUD13 BUD31 BYSL BZW1 BZW2 C10orf53 C10orf67 C10orf88 C10orf95
C11orf24 C11ORF48 C11orf58 C11orf65 C11orf68 C11orf71 C11orf87 C11orf91 C11orf96 C12orf43 C12orf56 C12orf57 C12orf60 C12orf71 C12orf75 C14orf119 C14orf132 C14orf39 C14orf93 C15orf40 C15orf61 C16orf46 C16orf86 C16orf95 C17orf100
C17orf107 C17orf58 C17orf75 C18ORF21 C18orf32 C18orf54 C19orf12 C19orf25 C19orf44 C19orf47 C19orf48P C19orf53 C19orf73 C1D C1GALT1 C1GALT1C1 C1orf115 C1orf122 C1orf159 C1orf174 C1orf198 C1orf21 C1orf216 C1orf220 C1orf35
C1orf50 C1orf52 C1orf53 C1orf54 C1orf56 C1orf74 C1orf87 C1QBP C1QL1 C1QL3 C1QL4 C1QTNF1 C1QTNF2 C1QTNF4 C1QTNF6 C1QTNF7 C1R C1RL C1RL-AS1 C1S C20orf144 C20orf96 C21orf58 C21orf91 C21orf91-OT1
C22orf23 C22orf39 C22orf46P C2CD2 C2CD2L C2CD3 C2CD4A C2CD4D C2CD5 C2orf15 C2orf42 C2orf68 C2orf69 C2orf76 C3orf18 C3orf36 C3orf38 C3orf52 C3orf62 C3orf70 C3orf80 C4orf33 C4orf36 C4orf46 C5orf15
C5orf22 C5orf24 C5orf34 C5orf52 C5orf63 C6orf118 C6orf120 C6orf132 C6orf141 C6orf52 C6orf62 C6orf89 C7 C7orf25 C7orf57 C8G C8orf33 C8orf34 C8orf44 C8orf44-SGK3 C8orf48 C8orf58 C8orf76 C8orf82 C9orf163
C9orf40 C9orf43 C9orf50 C9orf72 C9orf78 C9orf85 CA11 CA12 CA13 CA2 CA3 CA5B CA5BP1 CA7 CA8 CAAP1 CAB39 CAB39L CABCOCO1 CABIN1 CABLES1 CABLES2 CABYR CACFD1 CACHD1
CACNA1C CACNA1D CACNA1G CACNA1S CACNA2D1 CACNB1 CACNB2 CACNB3 CACNB4 CACNG4 CACNG6 CACTIN CACTIN-AS1 CACUL1 CACYBP CAD CADM1 CADM2 CADM4 CADPS CADPS2 CAGE1 CAHM CALB1 CALB2
CALCA CALCB CALCOCO1 CALCOCO2 CALCRL CALD1 CALHM2 CALM1 CALM2 CALM3 CALR CALR3 CALU CALY CAMK1 CAMK1D CAMK1G CAMK2D CAMK2G CAMK2N1 CAMK2N2 CAMK4 CAMKK1 CAMKK2 CAMKMT
CAMLG CAMSAP1 CAMSAP2 CAMTA1 CAMTA2 CAND1 CAND2 CANT1 CANX CAP1 CAP2 CAPG CAPN1 CAPN10 CAPN15 CAPN2 CAPN5 CAPN7 CAPNS1 CAPRIN1 CAPRIN2 CAPS2 CAPZA1 CAPZA2 CAPZB
CARD10 CARD16 CARD19 CARD6 CARD8 CARF CARHSP1 CARINH CARM1 CARNMT1 CARS1 CARS2 CASC15 CASC2 CASC3 CASD1 CASK CASKIN2 CASP10 CASP2 CASP3 CASP4 CASP6 CASP7 CASP8AP2
CASP9 CASS4 CAST CASZ1 CAT CATIP CATSPER2P1 CATSPERD CATSPERE CATSPERG CATSPERT CAV1 CAV2 CBARP CBFA2T2 CBFB CBL CBLB CBLL1 CBLN2 CBLN3 CBR1 CBR3 CBR4 CBS
CBX1 CBX2 CBX3 CBX3P2 CBX4 CBX5 CBX6 CBX7 CBX8 CBY1 CBY3 CC2D1A CC2D1B CC2D2A CC2D2B CCAR1 CCAR2 CCBE1 CCDC102A CCDC102B CCDC106 CCDC107 CCDC110 CCDC112 CCDC117
CCDC12 CCDC121 CCDC122 CCDC124 CCDC126 CCDC127 CCDC13 CCDC134 CCDC136 CCDC137 CCDC138 CCDC14 CCDC141 CCDC142 CCDC144BP CCDC144CP CCDC146 CCDC148 CCDC15 CCDC150 CCDC152 CCDC157 CCDC159 CCDC160 CCDC163
CCDC167 CCDC169 CCDC169-SOHLH2 CCDC170 CCDC171 CCDC174 CCDC175 CCDC178 CCDC18 CCDC180 CCDC181 CCDC184 CCDC186 CCDC22 CCDC24 CCDC25 CCDC28A CCDC28B CCDC3 CCDC32 CCDC34 CCDC38 CCDC39 CCDC40 CCDC42
CCDC43 CCDC47 CCDC50 CCDC51 CCDC57 CCDC59 CCDC6 CCDC61 CCDC62 CCDC63 CCDC66 CCDC68 CCDC69 CCDC7 CCDC71 CCDC71L CCDC73 CCDC74A CCDC74B CCDC77 CCDC78 CCDC8 CCDC80 CCDC81 CCDC82
CCDC83 CCDC85A CCDC85B CCDC85C CCDC86 CCDC87 CCDC88A CCDC88C CCDC89 CCDC9 CCDC90B CCDC92 CCDC93 CCDC97 CCDC9B CCKBR CCL2 CCL20 CCM2 CCNA1 CCNA2 CCNB1 CCNB1IP1 CCNB2 CCNC
CCND1 CCND2 CCND3 CCNDBP1 CCNE1 CCNE2 CCNF CCNG1 CCNG2 CCNH CCNI CCNI2 CCNJ CCNJL CCNK CCNL1 CCNL2 CCNO CCNT1 CCNT2 CCNYL1 CCP110 CCPG1 CCR10 CCS
CCSAP CCSER1 CCSER2 CCT2 CCT3 CCT4 CCT5 CCT6A CCT6A2P CCT6A3P CCT6B CCT7 CCT8 CCZ1 CCZ1B CD109 CD14 CD151 CD160 CD164 CD1D CD200 CD24 CD248 CD274
CD276 CD2AP CD2BP2 CD302 CD320 CD34 CD38 CD4 CD40 CD44 CD46 CD47 CD55 CD58 CD59 CD63 CD68 CD72 CD74 CD81 CD82 CD83 CD8A CD9 CD99L2
CDA CDADC1 CDAN1 CDC123 CDC14A CDC14B CDC16 CDC20 CDC20B CDC23 CDC25A CDC25B CDC25C CDC26 CDC27 CDC34 CDC37 CDC37L1 CDC40 CDC42 CDC42BPA CDC42BPB CDC42EP1 CDC42EP2 CDC42EP3
CDC42EP4 CDC42EP5 CDC42SE1 CDC42SE2 CDC45 CDC5L CDC6 CDC7 CDC73 CDCA2 CDCA3 CDCA4 CDCA5 CDCA7 CDCA7L CDCA8 CDCP1 CDH10 CDH11 CDH12 CDH13 CDH18 CDH2 CDH24 CDH4
CDH6 CDH9 CDHR2 CDIN1 CDIP1 CDIPT CDK1 CDK10 CDK11A CDK11B CDK12 CDK13 CDK14 CDK15 CDK16 CDK17 CDK18 CDK19 CDK2 CDK20 CDK2AP1 CDK2AP2 CDK4 CDK5 CDK5R1
CDK5R2 CDK5RAP1 CDK5RAP2 CDK5RAP3 CDK6 CDK7 CDK8 CDK9 CDKAL1 CDKL1 CDKL2 CDKL3 CDKL4 CDKL5 CDKN1A CDKN1B CDKN1C CDKN2A CDKN2A-AS1 CDKN2AIP CDKN2B CDKN2B-AS1 CDKN2C CDKN2D CDKN3
CDNF CDO1 CDON CDPF1 CDR2 CDR2L CDRT15P3 CDS1 CDS2 CDT1 CDV3 CDYL2 CEBPA CEBPB CEBPD CEBPG CEBPZ CECR2 CELF1 CELF2 CELF4 CELF6 CELSR2 CELSR3 CEMIP
CEMP1 CENATAC CEND1 CENPA CENPB CENPBD1P CENPC CENPE CENPF CENPH CENPI CENPK CENPL CENPM CENPN CENPO CENPP CENPQ CENPS CENPS-CORT CENPT CENPU CENPV CENPW CEP104
CEP112 CEP120 CEP126 CEP128 CEP131 CEP135 CEP15 CEP152 CEP162 CEP164 CEP170 CEP170B CEP19 CEP192 CEP250 CEP290 CEP295 CEP350 CEP41 CEP44 CEP55 CEP57 CEP57L1 CEP63 CEP68
CEP70 CEP72 CEP76 CEP78 CEP83 CEP85 CEP85L CEP89 CEP95 CEP97 CEPT1 CERCAM CERK CERKL CFAP119 CFAP161 CFAP184 CFAP206 CFAP20DC CFAP210 CFAP263 CFAP276 CFAP298 CFAP299 CFAP300
CFAP410 CFAP418 CFAP65 CFAP68 CFAP73 CFAP77 CFAP90 CFAP95 CFAP97D1 CHCT1 CHLSN CIMIP2C CIMIP5 CIMIP6 CLBA1 CLMB COA8 COQ8A COQ8B COXFA4L3 CPAP CPLANE1 CRYBG1 CSTPP1 CYBC1
CYREN CZIB DCPH1 DEMA1 DEPP1 DEUP1 DGLUCY DIPK2A DMAC2 DMAC2L DNAAF19 DNAAF8 DNAAF9 DNAI7 DOCK8-AS1 DORIP1 DRC2 ECRG4 EMSY EPCIP-AS1 EPOP ERG28 FAAP100 FAAP24 FAM120A2P
FAM174C FAM241A FBXW10B FERRY3 FIMP1 FIRRM FMC1 FNDC11 FSAF1 FYB2 GATD3 GET3 GOLM2 GON7 GPAT3 GPAT4 GPRASP3 GRK2 GRK3 HAPSTR1 HDHD5-AS1 HDIP1 HIKESHI HOATZ HPF1
HROB IFTAP IHO1 ILRUN INAVA INTS13 INTS15 IRX2-DT JHY KCNJ5-AS1 KICS2 KNL1 KYAT1 KYAT3 LIAT1 LINC01621 LINC02693 LINC02817 LINC02872 LINC02875 LINC02897 LINC02908 LINC02909 LINC03042 LTAP1
LY6S-AS1 MACIR MAIP1 MAPDA MCUB METTL26 MICOS13 MIR1915HG MISO1 MIX23 MOSMO MRNIP MTNAP1 MTRES1 MTRFR MYG1 NAXD NAXE NCBP3 NDUFAF8 NICOL1 NKAPD1 NOCT NOPCHAP1 ODAD1
ODAD2 ODAD3 ODR4 PAK6-AS1 PALM2AKAP2 PAXX PCOTH PEAK3 PEX39 PGCKA1 PGGHG PHAF1 PIERCE1 POLR1G POPDC1 POPDC1-AS1 PRMT2IP PRXL2C QNG1 QTGAL RAB5IF RBIS REX1BD RIMOC1 RIOX1
RLIG1 RMC1 RMP64 RNF32-DT RPP38-DT RTL10 RTRAF RUSF1 S1PR3 SAMTOR SELENOH SGF29 SHFL SHLD1 SLF1 SLIRP-OT1 SMIM29 SNHG28 SNHG32 SPACA9 SPINDOC SPMAP1 SPMIP4 SPOUT1 SPRING1
STMP1 STUM SVBP TCIM TEDC1 TEDC2 TIMM29 TLE5 TMEM121B TMEM132E-DT TMEM250 TMEM266 TMEM267 TMEM268 TOP6BL TRAPPC14 TRIR TRMO TSLIG2 TWNK UQCC6 VMA22 VPS35L VPS50 VSIR
VXN WASHC3 WDCP XTBD1 YJU2 YJU2B YWHAH-AS1 ZFTA ZNF22-AS1 ZNG1A ZNG1B ZNG1C ZNG1E
